# MP:0009642 abnormal blood homeostasis

Organism: Mus musculus
Source: Enrichr library MGI Mammalian Phenotype 2017
Set type: genes associated with a phenotype

Genes (108):
- Abcb4 (ATP-binding cassette, sub-family B member 4)
- Abcc2 (ATP-binding cassette, sub-family C member 2)
- Abcc4 (ATP-binding cassette, sub-family C member 4)
- Abcd3 (ATP-binding cassette, sub-family D member 3)
- Acadm (acyl-Coenzyme A dehydrogenase, medium chain)
- Acss1 (acyl-CoA synthetase short-chain family member 1)
- Acvrl1 (activin A receptor, type II-like 1)
- Ager (advanced glycosylation end product-specific receptor)
- Agrp (agouti related neuropeptide)
- Agt (angiotensinogen)
- Agtr1a (angiotensin II receptor, type 1a)
- Agtrap (angiotensin II, type I receptor-associated protein)
- Ahsg (alpha-2-HS-glycoprotein)
- Alpl (alkaline phosphatase, liver/bone/kidney)
- Apob (apolipoprotein B)
- Apoc2 (apolipoprotein C2)
- Apoh (apolipoprotein H)
- Ar (androgen receptor)
- Arg1 (arginase, liver)
- Arhgdia (Rho GDP dissociation inhibitor alpha)
- Bbs4 (Bardet-Biedl syndrome 4)
- Bco2 (beta-carotene oxygenase 2)
- Bloc1s6 (biogenesis of lysosomal organelles complex-1, subunit 6, pallidin)
- Brd2 (bromodomain containing 2)
- C3 (complement component 3)
- Cav1 (caveolin 1, caveolae protein)
- Cd320 (CD320 antigen)
- Cidec (cell death-inducing DFFA-like effector c)
- Clmp (CXADR-like membrane protein)
- Comt (catechol-O-methyltransferase)
- Crh (corticotropin releasing hormone)
- Cwc27 (CWC27 spliceosome-associated protein)
- Cyp27b1 (cytochrome P450, family 27, subfamily b, polypeptide 1)
- Cyp2e1 (cytochrome P450, family 2, subfamily e, polypeptide 1)
- Edn2 (endothelin 2)
- Lbp (lipopolysaccharide binding protein)
- Fgf21 (fibroblast growth factor 21)
- G6pc1 (glucose-6-phosphatase catalytic subunit 1)
- Ghr (growth hormone receptor)
- Gldc (glycine decarboxylase)
- Gnas (GNAS complex locus)
- Gpx3 (glutathione peroxidase 3)
- Grhpr (glyoxylate reductase/hydroxypyruvate reductase)
- Hadha (hydroxyacyl-CoA dehydrogenase trifunctional multienzyme complex subunit alpha)
- Hyal2 (hyaluronoglucosaminidase 2)
- Inpp5k (inositol polyphosphate 5-phosphatase K)
- Itgam (integrin alpha M)
- Jmjd6 (jumonji domain containing 6)
- Kiss1r (KISS1 receptor)
- Kitl (kit ligand)
- Lmna (lamin A)
- Mep1a (meprin 1 alpha)
- Mep1b (meprin 1 beta)
- Mgat4a (mannoside acetylglucosaminyltransferase 4, isoenzyme A)
- Mmut (methylmalonyl-Coenzyme A mutase)
- Mthfr (methylenetetrahydrofolate reductase)
- Ndufs4 (NADH:ubiquinone oxidoreductase core subunit S4)
- Nos2 (nitric oxide synthase 2, inducible)
- Nos3 (nitric oxide synthase 3, endothelial cell)
- Npr3 (natriuretic peptide receptor 3)
- Nr1h4 (nuclear receptor subfamily 1, group H, member 4)
- Nr2c2 (nuclear receptor subfamily 2, group C, member 2)
- Oma1 (OMA1 zinc metallopeptidase)
- Opa3 (optic atrophy 3)
- Otc (ornithine transcarbamylase)
- Pank1 (pantothenate kinase 1)
- Pdk4 (pyruvate dehydrogenase kinase, isoenzyme 4)
- Phyh (phytanoyl-CoA hydroxylase)
- Pik3c2a (phosphatidylinositol-4-phosphate 3-kinase catalytic subunit type 2 alpha)
- Plin1 (perilipin 1)
- Plpp1 (phospholipid phosphatase 1)
- Pmm2 (phosphomannomutase 2)
- Pth1r (parathyroid hormone 1 receptor)
- Rdx (radixin)
- REN
- Rhag (Rh associated glycoprotein)
- Ror2 (receptor tyrosine kinase-like orphan receptor 2)
- Ror1 (receptor tyrosine kinase-like orphan receptor 1)
- Rrm2b (ribonucleotide reductase M2 B (TP53 inducible))
- Selp (selectin, platelet)
- Slc12a1 (solute carrier family 12, member 1)
- Slc14a1 (solute carrier family 14 (urea transporter), member 1)
- Slc22a12 (solute carrier family 22 (organic anion/cation transporter), member 12)
- Slc23a1 (solute carrier family 23 (nucleobase transporters), member 1)
- Slc25a4 (solute carrier family 25 (mitochondrial carrier, adenine nucleotide translocator), member 4)
- Slc26a6 (solute carrier family 26, member 6)
- Slc2a8 (solute carrier family 2, (facilitated glucose transporter), member 8)
- Slc4a1 (solute carrier family 4 (anion exchanger), member 1)
- Slc4a4 (solute carrier family 4 (anion exchanger), member 4)
- Slc4a5 (solute carrier family 4, sodium bicarbonate cotransporter, member 5)
- Slc5a2 (solute carrier family 5 (sodium/glucose cotransporter), member 2)
- SLCO1A2
- Sod2 (superoxide dismutase 2, mitochondrial)
- Xdh (xanthine dehydrogenase)
- Stab2 (stabilin 2)
- Stk39 (serine/threonine kinase 39)
- Sult1a1 (sulfotransferase family 1A, phenol-preferring, member 1)
- SULT1D1P
- Taok2 (TAO kinase 2)
- Ttr (transthyretin)
- Txnip (thioredoxin interacting protein)
- Umod (uromodulin)
- Upp1 (uridine phosphorylase 1)
- Vav3 (vav guanine nucleotide exchange factor 3)
- Wfs1 (wolframin ER transmembrane glycoprotein)
- Wnk4 (WNK lysine deficient protein kinase 4)
- Wrn (Werner syndrome RecQ like helicase)
- Zbtb20 (zinc finger and BTB domain containing 20)
